Set: MYO3B
Species: Homo sapiens
Database: Harmonizome dataset Pathway Commons Protein-Protein Interactions
Description: myosin IIIB. This gene encodes one of the class III myosins. Myosins are ATPases, activated by actin, that move along actin filaments in the cell. This class of myosins are characterized by an amino-terminal kinase domain and shown to be present in photoreceptors. Alternative splicing results in multiple transcript variants encoding different isoforms. [provided by RefSeq, Mar 2014] (NCBI Entrez Gene Database, 140469)
Link: http://www.ncbi.nlm.nih.gov/gene/140469
Set type: interacting protein
Association: protein-protein associations from low-throughput or high-throughput protein-protein interaction data
Measurement: association by data aggregation

Genes (450):
KATNAL2, SPTAN1, DNAJA2, IMPDH2, ANXA2, LRRC1, ARPC2, SCIN, CPSF6, LAMTOR1, H2BC9, MYO1C, GNB1, DLGAP4, MYLK2, RPL30, RPL7, RACK1, MED13, SRSF2, RPS7, LARP1, HNRNPF, EPB41L5, PLS3,
SMARCA5, FLNC, UACA, RPL21, RPS18, MYL12A, EIF4A1, RBBP7, SPRR1B, SCARB2, PIK3R4, DHX9, CHMP4B, PPP6R3, RBM43, FLNA, PRKRA, RBM47, VAV3, SPECC1, RPL13AP3, FLG, CCAR1, BRD8, CORO1C,
CTSD, MYO1D, ATP6V1C1, IST1, TPM2, DDX50, HSPA5, CAMK2D, PRDX3, MIDEAS, AP2B1, ABLIM1, SHMT2, CWC15, ACTR3, RPL10, HR, MRPS27, MED17, AP2A1, RPL31, RTCB, SLC25A4, DST, CDC16,
GBA1, SLC7A6, PES1, TUBA4A, BICD1, MYLK3, FLOT1, UGDH, RPS9, FIP1L1, SIN3A, RPS23, ATP6V1B1, RACGAP1, MYBBP1A, DAPK3, HSP90AA1, LAMP1, ACTN4, MYH10, PLEC, RPS11, TFRC, CLASP2, MYO6,
SRSF5, ATP6V1G1, RPL26, COPG2, SERPINA3, RPS28, RPS4X, DDX41, IPO7, SAFB2, NRIP1, RPS8, TEX10, FTSJ3, RPL36AL, VAMP7, CFL2, HP1BP3, COPB2, KRI1, RPS15A, NONO, DNAJC13, KRT18, RCC2,
LAS1L, RBMXL2, PKP4, RPS5, UBB, RPL27A, PPP1R9B, PRMT5, RPS25, CHM, RALB, RPL3, CD9, ACAD11, RPS16, SRP14, HNRNPU, SOS1, MRPS22, CHMP1B, PPP1R12A, ARPC5, ARPC3, LMO7, SSBP1,
CHMP1A, PDLIM7, EIF4A3, SLC25A3, XRCC6, BANF1, RPL24, DDX5, SMU1, WDR18, NEXN, NPM1, FMR1, PTCD3, ANXA6, HNRNPH2, PSMD1, PABPC3, HNRNPA2B1, PPP3CA, TUBB4B, PRDX1, TUBA1B, H4C6, PHGDH,
ESR2, GRB2, MRPS15, KRT7, SSR1, MYL6, RBM25, RPS26, GSN, PLBD1, LYAR, TMEM192, UBC, CLCF1, GFAP, CFL1, GSPT1, SPECC1L, MYH9, MYH14, RPL27, MED1, RPS3A, EEF1A1, TOGARAM1,
SYNPO, PABPC1L, RPL32, PREPL, PPIA, MYLK, ASB2, RUVBL2, VIM, DDX39B, CAPZB, NAT10, RPL23, SLC35F6, MED24, GSTM1, MYO1A, DDX39A, H1-2, SPTBN1, GNL3, GMFB, MITD1, KHDRBS1, TACSTD2,
CGN, LUZP1, LUC7L2, DYNLL1, CHMP3, GOLGA4, THRAP3, BCLAF1, TRIM24, ESR1, RPS27L, MED23, GIGYF1, MRPS2, MRPS5, DLD, NOP56, SF3B3, DNAJC5, TUBB3, FSCN1, NCBP1, SNRPD2, CHMP2B, MRPS9,
AKAP9, ATP6V1D, ABLIM3, GSTP1, GRWD1, RPL35A, CBLB, EPPK1, SF3A1, HSPA6, H3C2, PCMT1, SERPINH1, MED14, SVIL, EEF1G, ATP6V1E1, DDX6, VAV2, RPS13, CHMP5, CORO1B, ACTC1, NBPF8, S100A11,
RUVBL1, DNTTIP1, DBN1, NCOA3, HSPA8, ACTG1, CTNNB1, RPL36, NCSTN, TAF15, FTH1, TUBB, RRBP1, HSPA1L, S100A6, ACTBL2, MPRIP, HCFC2, PDCD6, SND1, NUP205, CBR1, ARPC1A, KRT17, RPLP2,
GTF3C4, MED27, RPL18, PRKDC, NUCLEOLIN, ATP6V0A1, PPP1CB, MYO1B, GNL2, RBM14, GTF3C1, FAM120A, VTI1B, ACTA2, GSTM3, RPS6, ACTB, TUFM, GNB3, EGFR, AP2M1, CPT1A, ATP6V1B2, CDC5L, ANKFY1,
MTA2, FLNB, EEF2, RRAS, EDC4, ATP6V1H, TPM1, ARPC4, SMARCC2, MED16, EEF1A2, SMN2, HSPD1, DUT, SCN1A, LMNA, PABPC5, PBRM1, CD59, PKM, HNRNPK, ACTG2, PRPF31, GTPBP4, IQGAP1,
CCDC106, HTATSF1, THOC6, TMOD3, LAD1, RPS20, LAMP2, ITPR3, LRRFIP2, RAB35, PAWR, MRPL44, ATP5F1A, ACTR2, RPS14, RPS3, TCOF1, MED4, RPL7A, LONP1, HSP90AB1, SHC1, HNRNPH1, RAB22A, ANAPC5,
RPLP0, MYOF, RPF2, ACTN3, PTBP1, VAMP8, ATG2A, HADHB, RPL3L, HEATR4, SMTN, PKP3, RPL12, RPS4Y1, CNN1, SIPA1L2, RRP12, RPS24, CCM2L, RBM10, PRPH, RMDN3, ACTA1, HNRNPA1, RPL29,
RALY, GGH, ILF3, PABPC1, LIMA1, DDX3X, SERBP1, DLST, HCFC1, TAOK2, MED12, RPL23A, PRRC2C, WDR62, SRSF10, GOLGA3, SRP9, ATAD3A, RAI14, HTRA1, STOM, LRRC59, STX8, ACTN1, MRPS21,
MRPS31, PELP1, MYO18A, PRDX4, TM9SF1, KRT8, CWC27, PROSER2, AP2S1, RPL18A, FLII, ATP6V1A, CTTN, HSPB1, SMC1A, PTPN11, CD63, GTF3C5, RPL4, WDR1, H2AC19, RPL17, MRPL45, MATR3, SYNGAP1
